Organism: Homo sapiens
Source: DisGeNET, all sources
Class: Disease or Syndrome

Score 0.3 or more (7):
- CACNA1A (calcium voltage-gated channel subunit alpha1 A)
- GABRB3 (gamma-aminobutyric acid type A receptor subunit beta3)
- JRK (Jrk helix-turn-helix protein)
- CACNA1H (calcium voltage-gated channel subunit alpha1 H)
- CACNA2D2 (calcium voltage-gated channel auxiliary subunit alpha2delta 2)
- KCNK9 (potassium two pore domain channel subfamily K member 9)
- EFHC1 (EF-hand domain containing 1)

Score below 0.1, mostly text-mined (1):
PIGO

Disease: Epilepsy, Minor
UMLS: C4552765
